Gene set: colorectal cancer dataset
Species: Homo sapiens
Database: Enrichr library Enrichr Users Contributed Lists 2020
Set type: gene lists contributed by users
Resource: https://maayanlab.cloud/Enrichr

Genes (65):
UTY IFNA8 IFNA5 TMSB4X TOX PARVA PSMB9 CPE MMP12 AIM2 IFNA13 KRTAP5-2 TNIP3 IFNA21 NUPR1 F13A1 CASP1 PIWIL1 STMN2 HLA-DRA IFNA16 KRTAP5-10 IFNA17 DST SCIN
IGF2 TMEM81 DSC3 ORM2 IFNA4 CSTA IFNA6 IFNA1 IFNA7 ST3GAL4 LMBR1 CXCL10 CXCL2 ILK OR51E1 IFNA14 ORM1 PDE9A GRM8 HLA-DMB IFIT3 MUC17 CXCL1 CXCL9 UBD
GPR19 KRTAP5-7 IFNA10 MMP7 IRAK3 MAOA HSD17B2 IFNA2 CXCL11 TXNIP SIDT1 FREM1 S100A13 MATN2 CXCL3
